microRNA set: galactosylgalactosylxylosylprotein 3-beta-glucuronosyltransferase activity (GO:0015018)
Species: Homo sapiens
Database: miEAA, GO Annotations indirect mature

microRNAs (19):
- hsa-miR-1178-5p
- hsa-miR-1182
- hsa-miR-132-3p
- hsa-miR-135a-3p
- hsa-miR-338-3p
- hsa-miR-4310
- hsa-miR-4326
- hsa-miR-4517
- hsa-miR-4530
- hsa-miR-4691-5p
- hsa-miR-548l
- hsa-miR-548n
- hsa-miR-5583-3p
- hsa-miR-5692b
- hsa-miR-5692c
- hsa-miR-6749-3p
- hsa-miR-6792-3p
- hsa-miR-7157-5p
- hsa-miR-766-3p
